Organism: Mus musculus (genes given as human orthologs)
Source: Harmonizome dataset Allen Brain Atlas Adult Mouse Brain Tissue Gene Expression Profiles
Set type: tissue
Association: gene-tissue associations by differential expression of gene across tissues
Measurement: gene expression by in situ hybridization

High expression (263):
DSC3 DEPDC1B FAM13C ST3GAL1 CDH20 ZFP90 RPH3AL PXMP2 DPPA2 SAMD7 RXFP1 TRPV6 COBLL1 ZBTB16 NKAP LYST ATP10B PIGW NLRP6 PCDHB12 TMEM255B ACOT1 ROGDI SFRP5 PODNL1
GRP AP3B2 NR3C2 TRIB2 NCALD DOK5 UBXN2B TOP2B SBF1 HNRNPK RGS18 TENT4A NRP1 CDRT4 CPS1 TMEM200A ZNF593 CEMIP RSPO2 C9orf43 SINHCAF GLIS3 LCT PRLHR WFDC8
EFNA1 TASOR GTF2H4 CEL RPL22 CCL4 ABCA8 SLC26A4 IL1RAPL2 GPR161 ARX CD6 KHDRBS2 DDX3Y BRD9 CRYZL1 RIPPLY2 GOSR1 STAG1 GPD2 SSMEM1 HEBP1 KHDRBS3 PCDHA13 NXPH3
PGGT1B RTF2 EPHA5 PPP1R3B PXDN CD300LF DHTKD1 PINX1 EFNB1 LLPH OR6A2 CHRNA5 TCF4 CDC25B PRG2 LOC102723545 RHBDD3 NUP62 LHX2 CARS1 SOBP ARHGEF7 ACTRT2 COX4I2 TMEM44
ARL11 MAP2K4 GMPR2 CD44 ANKRD17 CDH9 GINS3 DSG2 TERF2 KIF23 UNCX NTNG2 AMDHD1 TIPE3 HCAR1 RRAS2 MYADM SPTBN4 MRPL55 PPP4R3B LRRC56 XPOT ZC3H14 LOXL4 CADM1
EIF4E3 NEUROD6 OR11L1 CPT1C RSL24D1 RNF207 PDE4A NPL ENOPH1 TCEAL5 NUDCD3 TLE4 ZFP64 KAT14 LPCAT3 MRPL57 ATP12A HSD17B6 KCNG3 TENM4 SPNS2 CD8A OSBPL11 P2RY6 HP1BP3
SLC8A1 SPATA19 KLF5 YKT6 RETREG3 DGLUCY ZNF560 RAB28 NSD1 FIZ1 SGCD TRMT9B PRKRIP1 KCTD2 FLJ22184 SORBS1 PABPC5 CHL1 ONECUT2 SLC30A2 VKORC1L1 IFT38 MDP1 TMEM100 MAMSTR
ALOX12B FYCO1 STK38 ZP2 SYNJ1 TMEFF1 IREB2 CYP2F1 TNRC6C GXYLT2 EXD2 DNM1L IGSF6 FHIP1A IPMK ESPNL KIAA1217 ADGRA2 KNSTRN CHRD POU5F2 PLCH1 ADGRA3 NOAZFP PAF1
DLG1 CTSG SHPRH CSPG5 RAG1 C12orf57 RLF CIP2A GAPDHS MZB1 EFCAB6 NSG2 PTPRU C1orf56 CDK14 IRX6 ZNF729 NDEL1 SPATC1 ANKRD65 POU5F1 SIKE1 GCM2 PTH1R COX20
NEK8 ZNF317 EDAR HS6ST3 SLC8B1 SALL1 EIF3G PGM2 PTPRK SLC25A44 HTR1A TNPO3 MCM6 DBNDD2 ZNF830 OAF TEX13A TGIF2LX ARHGEF16 DDX25 TPK1 GMNC ASH1L GNPDA1 SATB1
MSR1 PRDM5 SLC35F1 SYT1 ILF2 SERPINI1 RAB8B ALK SPIB GTF2F1 PABPN1L PBX2 FYB2

Low expression (316):
CDR2, UPK3B, H1-3, OR2B11, BMX, MESD, ZBTB7C, RRAD, PLB1, DCLRE1B, SCN10A, RHOC, ANKFN1, PGPEP1L, TIGD4, TAS2R16, EFHC2, BCL2, MRGPRX2, CFAP161, UBE2T, NOXRED1, LIPT2, TSSK4, RAB37,
NLRP9, ORAI1, GPX2, UBE2O, CLDN12, SLC25A34, FAM170B, HGS, C16orf54, PRKCH, TXNDC8, OTOP3, WDFY4, GTPBP10, RASSF6, CCL11, NHLRC2, CDKL4, MRPL19, DCSTAMP, TBC1D10C, CASP8, LRRC71, METRN, LIN54,
PSMG2, ART3, ENPP4, NRIP2, TMEM260, TRIM26, DCK, RASSF4, RAG2, MYH10, LOC100132146, C1orf210, SLC5A12, PDE8A, ZNF503, ANO10, ACACB, MUSK, HAUS4, PPP1R3F, PIERCE1, FGGY, NFATC1, LRRC27, TBX2,
TANGO6, DDX11, JAK3, CABP2, TMED6, TRIP11, SLC25A25, DHRS13, YTHDC1, ADAMTS18, TSLIG1, HMGCLL1, POLD4, OC90, KRT18, TJP3, MBIP, BATF, PLBD2, ALOX5, TCF15, ISL2, BPNT2, PPM1N, CPSF2,
NANOS1, SH2B2, USP27X, UFSP1, FCAMR, CHODL, RCC2, CYTH2, HAPLN2, ABCA7, TIMM23, KLHDC8B, ADHFE1, RGS9BP, FAM78B, HPSE2, ZDHHC12, PTGDR2, C14orf119, ITGAM, SLX4IP, ZBTB7B, IRAK3, PRSS57, PLIN3,
RAD51B, DPY19L2, MCM9, PKN2, ACTL6A, CIB1, GUCD1, SPAG7, PDZD7, CEBPG, LOC101929469, FRS3, CYB5D1, DERL3, AKR1B10, HARS2, SPTSSA, LRP2BP, LMOD2, GTF2IRD1, ACTR5, ITGAV, PRPS1L1, STAG2, ERP27,
PAPPA2, NUDT7, CCDC47, SOX15, CFAP54, DNAI7, TEAD4, MAPK12, ZNF444, LRCH1, RLBP1, MAB21L2, CLCA2, PLAAT1, HACD1, NODAL, AVIL, PCYOX1L, CDIN1, CREBZF, GHDC, TMEM196, STK32A, PJVK, FTMT,
FAM81B, SNUPN, SLC17A2, TMC4, TIFA, RELB, IFNK, MEIOB, EVA1A, LILRB4, KLK6, IQCJ, FANCD2OS, CHST7, LIPH, WDPCP, THUMPD2, SLC15A5, DNM2, CTNNAL1, RNF152, DYDC2, PYROXD2, TBX21, MRPL41,
CDKAL1, C1orf174, RIOX1, TMEM67, ELF2, PRDX5, PPP2R2C, MMP15, PIK3C2A, SLC7A10, LETM2, DNMBP, CST8, PPP4R1, KCTD20, PCSK6, NAA80, SHROOM4, PIGV, MMP1, SLC35E4, SPATA20, CD5L, TMEM45A, TCAF2,
CDKL1, GPN3, MMP7, TMEM250, TBK1, TASP1, PSMB10, PM20D2, APOL6, TBXA2R, ARRDC5, NFATC2, ZCRB1, UPK1B, OSTC, ANTKMT, CXCL3, KLHL1, PBK, PIK3R4, UTS2, SOX5, BICRA, ZNF462, E4F1,
DRC7, TTC34, SLC20A2, MTOR, ACER3, GPR75, PRPSAP2, MRGPRG, LBX1, KCNH2, MYOM3, PIGB, PRDM4, NSUN4, PHACTR3, RADX, GFER, AP1AR, MCPH1, AICDA, VWA8, ZC2HC1B, PENK, B4GALNT2, GNL3L,
TBC1D23, BCL2L13, KCNRG, TM2D2, ASB10, AATF, COX19, FANCI, HCAR2, RDH14, CRPPA, KATNBL1, ZFHX4, HADHA, GKAP1, NAP1L4, KNOP1, IL15RA, DNAH14, CCDC185, PPP4C, HOXB6, PRDX4, LSM3, RIIAD1,
OASL, CER1, PBX1, QTGAL, SMIM5, SLC22A24, IL4I1, FMNL3, RTL8B, FBXW2, EPHX3, DNAJC25, TLL2, MBD4, TPPP2, KCNJ14

Set: superficial stratum of PrS (cortical plate/marginal zone)
